HPSE
Homo sapiens, miEAA, miRTarBase mature

microRNAs (62):
- hsa-miR-1258
- hsa-miR-1261
- hsa-miR-1262
- hsa-miR-1297
- hsa-miR-1304-3p
- hsa-miR-1307-3p
- hsa-miR-1343-3p
- hsa-miR-183-5p
- hsa-miR-186-5p
- hsa-miR-190a-3p
- hsa-miR-1913
- hsa-miR-1976
- hsa-miR-23a-5p
- hsa-miR-23b-5p
- hsa-miR-26a-5p
- hsa-miR-26b-5p
- hsa-miR-3133
- hsa-miR-3161
- hsa-miR-3189-5p
- hsa-miR-324-3p
- hsa-miR-3681-5p
- hsa-miR-376b-5p
- hsa-miR-376c-5p
- hsa-miR-4279
- hsa-miR-4284
- hsa-miR-4465
- hsa-miR-4536-5p
- hsa-miR-4638-5p
- hsa-miR-4701-3p
- hsa-miR-4722-3p
- hsa-miR-4758-3p
- hsa-miR-4772-3p
- hsa-miR-5001-3p
- hsa-miR-5011-5p
- hsa-miR-508-5p
- hsa-miR-542-3p
- hsa-miR-5571-5p
- hsa-miR-558
- hsa-miR-5697
- hsa-miR-5699-5p
- hsa-miR-6512-3p
- hsa-miR-660-3p
- hsa-miR-6720-5p
- hsa-miR-6727-3p
- hsa-miR-6736-5p
- hsa-miR-6741-3p
- hsa-miR-6742-3p
- hsa-miR-6747-3p
- hsa-miR-6776-5p
- hsa-miR-6778-3p
- hsa-miR-6783-3p
- hsa-miR-6791-3p
- hsa-miR-6829-3p
- hsa-miR-6836-3p
- hsa-miR-6849-3p
- hsa-miR-6849-5p
- hsa-miR-6852-5p
- hsa-miR-6890-3p
- hsa-miR-7153-3p
- hsa-miR-766-3p
- hsa-miR-891a-3p
- hsa-miR-939-3p
